Disease: Hermansky-Pudlak syndrome
Species: Mus musculus
Database: Rat Genome Database disease ontology annotations
Description: A syndrome characterized by oculocutaneous albinism, bleeding problems due to platelet storage pool defect, visual impairment and lysosomal accumulation of ceroid lipofuscin.
Identifier: DOID:3753
Synonyms: Hermanski-Pudlak syndrome; HPS
Parent terms: is a platelet storage pool deficiency; is a Inherited Blood Coagulation Disease; is a Syndromic Oculocutaneous Albinism
Child terms with annotated genes: Hermansky-Pudlak syndrome 1 (9); Hermansky-Pudlak syndrome 2 (2); Hermansky-Pudlak syndrome 3 (1); Hermansky-Pudlak syndrome 4 (1); Hermansky-Pudlak syndrome 5 (1); Hermansky-Pudlak syndrome 6 (1); Hermansky-Pudlak syndrome 7 (1); Hermansky-Pudlak syndrome 8 (1); Hermansky-Pudlak syndrome 9 (1); Hermansky-Pudlak syndrome 10 (1); Hermansky-Pudlak syndrome 11 (1)
Evidence codes: IAGP association of genotype and phenotype; IMP mutant phenotype; ISO sequence orthology

Genes annotated directly (13):
- Hps5 (HPS5, biogenesis of lysosomal organelles complex 2 subunit 2): ISO from CTD; ISO from ClinVar PMID:12548288; ISO PMID:15296495
- Rab38 (RAB38, member RAS oncogene family): ISO PMID:19897744
- Hps4 (HPS4, biogenesis of lysosomal organelles complex 3 subunit 2): ISO from CTD; ISO PMID:11836498; ISO from ClinVar PMID:12664304; 2 more
- Ap3b1 (adaptor-related protein complex 3, beta 1 subunit): IAGP PMID:11056055; IMP PMID:11861280; ISO PMID:12125811; 1 more
- Dtnbp1 (dystrobrevin binding protein 1): IAGP PMID:12923531; ISO from CTD
- Hps3 (HPS3, biogenesis of lysosomal organelles complex 2 subunit 1): ISO from CTD; ISO PMID:11455388; ISO from ClinVar PMID:11590544
- Ccl5 (C-C motif chemokine ligand 5): ISO PMID:19729668
- Cxcr4 (C-X-C motif chemokine receptor 4): disease progression, ISO PMID:25347450
- Hps1 (HPS1, biogenesis of lysosomal organelles complex 3 subunit 1): ISO from ClinVar PMID:10631210
- Hps6 (HPS6, biogenesis of lysosomal organelles complex 2 subunit 3): ISO from CTD; ISO from ClinVar PMID:12548288; ISO PMID:19843503
- Bloc1s3 (biogenesis of lysosomal organelles complex-1, subunit 3): ISO from CTD; ISO from ClinVar PMID:25741868
- Ap3d1 (adaptor-related protein complex 3, delta 1 subunit): ISO from CTD
- Bloc1s6 (biogenesis of lysosomal organelles complex-1, subunit 6, pallidin): ISO from CTD; ISO from ClinVar PMID:10610180

Genes annotated directly: IAGP from MouseDO (6):
- Bloc1s5 (biogenesis of lysosomal organelles complex-1, subunit 5, muted)
- Bloc1s4 (biogenesis of lysosomal organelles complex-1, subunit 4, cappuccino)
- Kxd1 (KxDL motif containing 1)
- Slc7a11 (solute carrier family 7 (cationic amino acid transporter, y+ system), member 11)
- Rabggta (Rab geranylgeranyl transferase, a subunit)
- Vps33a (VPS33A CORVET/HOPS core subunit)

Further genes annotated to more specific terms (2):
Rab27a Etv6
